Organism: Caenorhabditis elegans
Source: Alliance of Genome Resources disease annotations
Evidence codes: IEA electronic annotation; IMP mutant phenotype

Associated genes (15):
- ver-4 (Tyrosine-protein kinase receptor ver-4): marker via orthology, IEA based on FLT1 (Hsa), KDR (Hsa)
- kri-1 (FERM domain-containing protein): implicated via orthology, IEA based on KRIT1 (Hsa), Krit1 (Mmu); IEA based on KRIT1 (Hsa) | implicated, IMP (ok1251) PMID:32524554
- age-1 (Phosphatidylinositol 3-kinase age-1): implicated via orthology, IEA based on PIK3CA (Hsa)
- poml-3 (SMP-30/Gluconolactonase/LRE-like region domain-containing protein): implicated via orthology, IEA based on PON1 (Hsa)
- mec-6 (Mechanosensory abnormality protein 6): implicated via orthology, IEA based on PON1 (Hsa)
- poml-2 (Arylesterase): implicated via orthology, IEA based on PON1 (Hsa)
- ver-1 (Protein ver-1): marker via orthology, IEA based on FLT1 (Hsa), KDR (Hsa)
- daf-18 (Phosphatidylinositol 3,4,5-trisphosphate 3-phosphatase and dual-specificity protein phosphatase daf-18): marker via orthology, IEA based on PTEN (Hsa)
- poml-4 (Arylesterase): implicated via orthology, IEA based on PON1 (Hsa)
- acn-1 (Inactive angiotensin-converting enzyme-related protein): implicated via orthology, IEA based on ACE (Hsa)
- ccm-3 (Programmed cell death protein 10 homolog): implicated, IMP (tm2806) PMID:25743393
- cdc-42 (Cell division control protein 42 homolog): implicated, IMP PMID:25743393
- mrck-1 (Serine/threonine-protein kinase mrck-1;non-specific serine/threonine protein kinase): implicated, IMP PMID:25743393
- gck-1 (Germinal center kinase 1;non-specific serine/threonine protein kinase): implicated, IMP PMID:25743393
- ver-3 (Tyrosine-protein kinase receptor ver-3): marker via orthology, IEA based on FLT1 (Hsa), KDR (Hsa)

Disease: cerebral cavernous malformation
A cerebrovascular disease that is characterized by dilated blood-filled capillaries lacking structural support.
Identifier: DOID:0060669
Synonyms: brain cavernous hemangioma; brain cavernous hemangiomas; CAM; Cavernous Angioma, Central Nervous System; Cavernous Angiomatous Malformation; cavernous angiomatous malformations
Parent terms: is a cavernous hemangioma; is a central nervous system hemangioma; is a cerebrovascular disease; is a Central Nervous System Vascular Malformations
Child terms with annotated genes: Familial Cerebral Cavernous Malformation (2)
